Organism: Homo sapiens
Source: miEAA, NPInter mature

microRNAs (26):
hsa-miR-129-5p, hsa-miR-708-3p, hsa-miR-204-3p, hsa-miR-378c, hsa-miR-9-5p, hsa-miR-378d, hsa-miR-143-3p, hsa-miR-488-3p, hsa-miR-382-5p, hsa-miR-378a-5p, hsa-miR-134-5p, hsa-miR-422a, hsa-miR-125b-5p, hsa-miR-211-3p, hsa-miR-4319, hsa-miR-10a-3p, hsa-miR-6088, hsa-miR-378e, hsa-miR-378h, hsa-miR-370-3p, hsa-miR-520f-3p, hsa-miR-129-2-3p, hsa-miR-125a-3p, hsa-miR-10b-3p, hsa-miR-4770,
hsa-miR-133b

microRNA set: TATDN2P2
